Organism: Homo sapiens
Source: Harmonizome dataset GO Biological Process Annotations 2015
Set type: biological process

Genes (210):
GADD45B, TSC2, SOCS1, CBLC, CDKN2B, PPP1R1B, FBXO7, NF2, ADAR, ZGPAT, DUSP14, PAQR3, GPS1, GADD45G, PSEN1, LYN, IRS2, SPRED1, NR2F2, GADD45A, SH3BP5, INCA1, WEE2, AKT1, CAV1,
DUSP10, STK38, SPRY2, SPRY1, DUSP4, SFN, SOCS3, UCHL1, CHP1, DUS2, PRKN, PRKCA, RGS2, PLK1, SOCS4, TRIB2, DAB2IP, PRKAR2B, DUSP16, MACROH2A1, DUSP22, PTPN1, MAPK8IP1, DUSP2, HSPB1,
GBA1, PKIA, IRAK3, RGS4, EPHA1, FOXA2, TAOK3, SOCS6, SERPINB3, ITGB1BP1, DUSP18, SOCS7, PTPRJ, PRDX3, DEPTOR, AJUBA, CEP43, PKIB, ADARB1, DUSP5, COX11, YWHAG, CDKN1B, DUSP6, LATS2,
KAT2B, PRKAR1B, MIDN, APOE, CDKN1C, GPS2, SNX6, CD300A, PRKAR2A, CRIPAK, CDKN2A, IGF1R, PRKRIP1, PPP2CA, RACK1, SPRED2, LAX1, CDKN2C, IL6, PRPSAP1, FABP4, CISH, AKT1S1, NPM1, TAF7,
MLLT1, TFAP4, PARK7, CSK, RGS3, UBASH3B, NPRL2, SOCS5, HEXIM1, DUSP9, PTPRC, RANBP2, PDCD4, SRCIN1, GSTP1, SORL1, SFRP2, HHEX, ABL1, CAV3, CAMK2N1, SPRED3, PAK2, PPM1F, THY1,
TARBP2, PKIG, ZFYVE28, PIK3IP1, CDK5RAP1, DUSP3, CDK5RAP3, DUSP21, PDPK1, BMP7, PRKAG2, GMFB, NUP62, HEXIM2, APC, PPP2R5A, SMYD3, PRKAR1A, HYAL2, PYCARD, CHORDC1, PTPN6, TNFAIP3, PPM1E, CAMK2N2,
LATS1, MBIP, CIB1, ILK, GMFG, PPP1R1A, DUSP19, LRP5, NF1, ERRFI1, TRIB3, NCK1, SMPD1, PPP2R1A, GSK3B, LRP6, DNAJA1, TESC, TRIB1, DUSP1, WWTR1, HMGCR, GCKR, SFRP1, IBTK,
CDKN1A, HIPK3, CASP3, TRIM27, SOCS2, DUSP26, PYDC1, SPRY4, RGS14, PPP1R1C, PTEN, IL1B, PTK6, ZNF675, MVP, CDKN2D, TP73, DVL1, SFRP5, AIDA, GNAQ, MEN1, WNK1, INPP5K, DUSP7,
BMP4, DBNDD2, DNAJC3, RB1, PRKCD, MYOCD, SIRT1, ADIPOQ, DUSP8, CEBPA

Gene set: negative regulation of kinase activity
Any process that stops, prevents, or reduces the frequency, rate or extent of kinase activity, the catalysis of the transfer of a phosphate group, usually from ATP, to a substrate molecule. (Gene Ontology, GO_0033673)
Link: http://amigo.geneontology.org/amigo/term/GO:0033673
